GO term: negative regulation of dopamine biosynthetic process
Species: Rattus norvegicus
Database: Gene Ontology annotations
Description: Any process that stops, prevents or reduces the frequency, rate or extent of dopamine biosynthetic process.
Identifier: GO:1903180
Synonyms: down regulation of dopamine anabolism; down regulation of dopamine biosynthesis; down regulation of dopamine biosynthetic process; down regulation of dopamine formation; down regulation of dopamine synthesis; down-regulation of dopamine anabolism
Parent terms: is a negative regulation of biosynthetic process; is a negative regulation of dopamine metabolic process; is a regulation of dopamine biosynthetic process
Regulates: negatively regulates dopamine biosynthetic process
Aspect: biological process
Evidence codes: IMP mutant phenotype

Genes annotated directly (1):
- Nt5dc2 (5'-nucleotidase domain containing 2): involved in, IMP PMID:31279527
